Organism: Homo sapiens
Source: Harmonizome dataset GeneRIF Biological Term Annotations
Set type: biological term
Association: gene-biological term associations from literature-supported statements describing functions of genes
Measurement: association by literature curation

Genes (173):
FKBP10 PUS1 IDS DRD2 GDAP1 POLG ITSN1 UBE2A LEMD3 PRNP HBB CYLD F8 NR0B1 CYP11B1 ETF1 FGD1 HMGCL PPP1R3A APC ITM2B TRBV20-1 CTSC F11 RHOH
GATA1 HSD3B1 EYS MID1 CNTNAP2 ASPM NF1 SERPINA12 NARF NR3C2 HGSNAT DMD F10 KIR3DS1 PMP22 SPTBN2 GALNT3 NPHP1 CLN3 MSH2 CACNA1A DCLRE1C SPR C5 TBX15
SCNN1B CXCR3 CFTR ATRX CTSA HEXA ITGAM TPM3 EIF2AK3 STC1 ANKK1 ACVRL1 SGCE RPS23 CP BLM SLC17A5 CAV3 MECP2 PPT1 EXT1 FOXC2 TAT MLH1 KCTD7
GRIA4 BRCA1 PROS1 TLR2 CATSPER1 MTM1 GPR143 COL4A4 SLC22A5 TCN1 RUNX1 NPHS2 UGT1A6 SOX2 TTBK2 EXT2 FGF14 GP1BB TG PPARG CTLA4 SCN9A SLC14A2 MPZ CYBB
GKN3P COQ9 ABCC8 GPC3 AGRN IKBKG HLA-B GLB1 RUNX2 TET2 WT1 TPMT CYP19A1 PROC CYP7B1 TDH GRN TYMP OTX2 CHM KEL SMAD4 STK11 AR ASMT
TSC2 LDLR TRPS1 NDUFS1 CRBN AAAS FGA BIN1 CDH1 TLR5 FGFR3 CYP2A13 CASR EZH2 MC4R SLC26A4 PCA3 ITGA2B GLI3 SERPING1 CBS CPT2 CFP TCOF1 FGG
CUL7 NLRP7 COL2A1 DYSF TRAPPC2 DSG1 ACTA1 CDH2 UGT1A1 MTNR1A DPYD GCK EIF3E MUSK MTHFR KCNQ4 APOA1 KRIT1 CYP17A1 EDNRB MYBPC3 GYS1 HBA2

Gene set: stop
